# polkadots

Organism: Mus musculus
Source: Gene Ontology annotations
Aspect: cellular component
Evidence codes: IDA direct assay

A punctate, filamentous structure composed of Bcl10 that appears in the cytoplasm of T-cells shortly after T-cell receptor stimulation. Polkadots stands for Punctate Oligomeric Killing and Activating DOmains Transducing Signals.

Genes annotated directly (2):
- Bcl10 (B cell leukemia/lymphoma 10): part of, IDA PMID:16495340
- Malt1 (MALT1 paracaspase): part of, IDA PMID:16495340

Identifier: GO:0002096
Parent terms: is a protein-containing complex; part of cytoplasm
